Motor Cortex-cluster-PVALB+ ZFPM2-AS1+ Layer 5-6 GABAergic Neuron
Homo sapiens, Enrichr library Azimuth 2023

Set type: marker genes of a cell type
Resource: https://azimuth.hubmapconsortium.org/

Genes (9):
- WIF1 (Wnt inhibitory factor 1)
- GRIK2 (glutamate ionotropic receptor kainate type subunit 2)
- LYPD6 (LY6/PLAUR domain containing 6)
- PVALB (parvalbumin)
- POSTN (periostin)
- PCDH15 (protocadherin related 15)
- TMTC2 (transmembrane O-mannosyltransferase targeting cadherins 2)
- SEMA6D (semaphorin 6D)
- SULF1 (sulfatase 1)
